Organism: Rattus norvegicus
Source: Reactome, Enrichment Map gene sets
Note: members projected from human orthologs

Genes (5):
- Akr1a1 (aldo-keto reductase family 1 member A1)
- Cryl1 (crystallin, lambda 1)
- Dcxr (dicarbonyl and L-xylulose reductase)
- Sord (sorbitol dehydrogenase)
- Xylb (xylulokinase)

Pathway: Formation of xylulose-5-phosphate
Identifier: 10186539
